retinitis pigmentosa 71
Homo sapiens, Alliance of Genome Resources disease annotations

A retinitis pigmentosa that has material basis in mutation in the IFT172 gene on chromosome 2p23.

Identifier: DOID:0110363
Synonyms: RP71
Parent terms: is a autosomal recessive disease; is a retinitis pigmentosa
Evidence codes: IAGP association of genotype and phenotype

Associated genes (1):
- IFT172 (intraflagellar transport 172): implicated, IAGP
